Organism: Homo sapiens
Source: ChEA3 tissue library, colon
Content: genes co-expressed with the factor in samples of this tissue

Co-expressed genes (300):
CTD-2119L1.1, ZNF840P, SPATA31A1, OR4K12P, POU5F1P7, RP11-51C14.1, NEK2P2, HSPA8P20, TAS2R16, FRG2FP, MTND2P15, MTND4P8, RPSAP22, RP1-128M12.3, AC009313.2, RP11-313I2.7, AC005758.1, RP3-419C19.3, RP1-274L7.3, RP11-14J7.7, OR9I3P, FTLP18, RP11-428I12.1, SLC20A1P2, RP11-326A19.2,
GSG1L2, RPSAP35, TUBB8P2, RP11-162I7.2, RP1-72A23.1, COPS8P3, RP11-44N17.2, CTC-280C13.1, RP11-317G22.2, OR2B3, OR4C48P, OR6R1P, RP3-378P9.2, RP5-1092L12.2, OR5T1, IFNA6, PABPC1P9, OR8H2, OR4A16, RP11-1059L18.1, DDX10P1, BUD31P1, CHCHD2P5, VENTXP7, GCSHP2,
RP1-154J13.2, PIEZO1P2, RP11-163O19.11, FRG2DP, RP11-432M8.10, ICE2P1, MTND1P26, CTC-311G1.2, RP11-30P6.1, CTD-2542C24.3, GMCL2, GJE1, RP11-15D14.2, HSD3BP3, CUL1P1, PSMB7P1, RP11-542E6.3, RP11-967K21.2, NEK4P3, MTND1P2, TMEM202, CTD-2183H9.3, OR2U2P, OR5H7P, RP11-522B15.1,
RP11-18O15.1, OR5G1P, RP11-737F10.1, RP11-360K13.2, MTND2P26, NANOGNBP2, AC000077.2, RP11-203I16.7, DEFB106B, RPL21P43, GRPEL2P1, RP11-744J10.2, RP11-204M4.1, AC008746.10, GPR148, CNN2P2, TRIAP1P1, RP11-556O9.4, AC011242.5, RPS12P10, IFNWP5, RP11-56P9.11, CTD-3018O17.6, GYG1P2, OR1J1,
EEF1A1P40, SAGE4P, SALL4P2, METTL15P3, RP11-98D18.7, TRAV7, RPL23AP80, MRPS17P3, DUX4L35, RP11-9G10.1, RP11-189G24.2, RP11-386B1.1, NARS1P2, GTF3AP6, OR10Q2P, HMGB1P25, PRAMEF35P, RP11-747E23.1, CTC-457E21.4, FCF1P6, NDUFA5P1, RP4-725K1.1, HIGD1AP2, OR6Y1, RP11-626I20.2,
ANKRD20A10P, KRTAP13-1, OR5AN2P, VN1R64P, OR8J1, RP11-59K5.1, RP11-360A9.3, RPL34P3, FRG2MP, RP11-98E6.1, ETF1P3, AP000936.5, AC112220.2, RP11-185O21.1, OR7E46P, DUTP8, OOSP1P2, RP3-474G15.1, MRPS21P6, RP11-540B6.2, OR10AK1P, RPL21P54, SYT6, RP11-390F10.3, RP11-468N14.12,
PRAMEF10, RP5-849L7.1, CTD-3233P19.8, CTD-2299I21.1, AC010731.6, KATNBL1P1, GTF2IP22, CH17-13I23.1, ELOCP3, KLF4P1, RP11-167P22.5, RP11-289E15.1, HSPE1P14, RP1-8B22.2, DPPA2P2, CHCT1, RP11-200A13.3, RP11-118B18.3, DEFB134, H2BW1, PIGPP4, RP11-597K23.1, NXT1P1, AC023128.2, RP11-795A2.3,
RPS28P8, RP11-843B15.1, RP11-95P2.4, RPL17P35, RP11-580P21.1, DYDC2, AP000648.3, CLNS1AP1, SYCN, SIGLEC31P, RPL21P133, RP11-255M6.1, RP4-560B9.6, RPL7AP69, RP11-405F3.2, MTCO1P5, RP11-215I16.1, NIFKP1, POU5F1P6, AC097359.2, RP11-218D6.3, OR2D2, OR2B7P, ACTR6P1, GLYATL1B,
LALBA, DEFB104B, SPANXN1, MRE11P1, RP11-776K3.1, RP11-140C5.3, OR2U1P, AC009969.1, RP11-138H8.4, PSMA6P3, RP5-878I13.2, OR4A12P, GKN3P, ATP5F1AP4, EXOGP1, COX5BP8, RP3-384D21.2, SAMD7, GEMIN2P2, RP11-179G8.1, OR4D10, OR5F1, HYAL6P, RP4-813F11.3, FAT1P1,
AKAP4, OR4D6, RP11-286H14.2, UQCRBP3, RP11-1100L3.4, RPSAP23, OR6V1, CTD-2117L12.3, RP11-488I4.2, UBE3AP2, SPMIP7, RP11-325K19.3, RPS3AP2, RP11-506B6.5, BTBD10P1, RP11-166J22.1, CTC-490E21.12, C22orf31, RP11-375N9.2, MTND2P18, DEFB104A, RP11-72M10.7, RP11-109G23.1, FAM81B, LPCAT2BP,
AC002984.2, RP11-357G3.2, LCE5A, RP4-718P11.1, RPL23AP31, FAM90A28P, RP5-1033H2.1, RP11-665E10.5, RP3-522P13.2, OR4K6P, ARMS2, RP11-959F10.4, RP11-129I12.3, CSN2, CTD-2522B17.8, RP11-39H3.1, RP11-119F7.6, BPIFA4P, DEFB108C, RP4-792G4.3, RP11-302K17.3, SGO1P2, RPL35AP35, TRIM53BP, CYP2G2P,
AC128677.3, RPS3AP14, RP11-1072C15.7, RPL38P1, MRPS18BP2, OR5F2P, AC074375.1, AC018693.5, BNIP3P38, CTD-2613O8.1, RP11-659G9.1, RP11-330C7.3, RP11-429P7.1, UBE2V1P2, RP11-163O19.1, RP1-32I10.11, IQCJ, OR3A2, AC073135.3, BNIP3P23, NDUFS6P1, RP11-278J20.2, AC019178.3, SPINT5P, RPL12P34

Transcription factor: SPZ1 (spermatogenic leucine zipper 1)
